Organism: Homo sapiens
Source: Enrichr library Virus-Host PPI P-HIPSTer 2020
Set type: human proteins that interact, or are predicted to interact, with a virus or viral protein
Resource: http://phipster.org/

Genes (82):
MEX3C, FBXO11, PALLD, UBC, ERN2, BAG3, SIRT1, SF3B2, APP, GRB2, LDB3, ELAVL1, ARHGEF11, MSN, HSPA8, PRKAA1, HSPA5, STAU1, SYNJ2, HSPA4, SP1, DHX9, CSNK2A1, STAT1, TARS1,
ENO1, NFATC4, DICER1, EVL, DIAPH1, RBM15, ADAR, YWHAE, EGFR, ESR1, ARRB2, FASLG, BMPR1B, SKIL, SHANK3, SUMO2, NKRF, B2M, YWHAZ, LILRB2, SQSTM1, UBD, BRCA1, YLPM1, YWHAQ,
VARS1, RRS1, TUBB, TP53, FMNL1, RAD23B, PFAS, WASF1, POGZ, VCP, SRPK2, EP300, ENAH, SRRM1, ILF3, PDE4D, PRKRA, VCAM1, KMT2B, FN1, CDK2, DIDO1, HSP90AB1, EZR, ARHGEF4,
SRC, CD8A, YY1, STAT3, DAAM1, ITGA4, CD2

Gene set: Human betacoronavirus 2c EMC/2012 ORF4a (gene: orf4a)
